GO term: axonemal microtubule depolymerization
Species: Rattus norvegicus
Database: Gene Ontology annotations
Description: The removal of tubulin heterodimers from one or both ends of an axonemal microtubule. An axonemal microtubule is a microtubule in the axoneme of a cilium or flagellum; an axoneme contains nine modified doublet microtubules surrounding a pair of single microtubules.
Identifier: GO:0060404
Parent terms: is a cytoplasmic microtubule depolymerization; is a cilium disassembly
Aspect: biological process
Evidence codes: IEA electronic annotation; ISO sequence orthology

Genes annotated directly (1):
- Kif19 (kinesin family member 19): involved in, IEA; ISO
